Ichthyoses
Homo sapiens, DisGeNET, curated associations

UMLS: C0020757
Class: Disease or Syndrome

Associated genes (4):
- PNPLA1 (patatin like domain 1, omega-hydroxyceramide transacylase): score 0.44; CTD; 1 papers
- GJB2 (gap junction protein beta 2): score 0.43; CTD; 1 papers
- SGPL1 (sphingosine-1-phosphate lyase 1): score 0.41; GENOMICS_ENGLAND; 1 papers
- SUPV3L1 (Suv3 like RNA helicase): score 0.30; CTD; 1 papers
